Relations of Homo sapiens HEATR9 in MSigDB transcription factor motif sets, through Pathway Commons

HEATR9 has its expression controlled by PTF1A.